spliceosomal complex disassembly
Dictyostelium discoideum, Gene Ontology annotations

Disassembly of a spliceosomal complex with the ATP-dependent release of the product RNAs, one of which is composed of the joined exons. In cis splicing, the other product is the excised sequence, often a single intron, in a lariat structure.

Identifier: GO:0000390
Synonyms: spliceosome complex disassembly
Parent terms: is a protein-RNA complex disassembly; part of mRNA splicing, via spliceosome
Aspect: biological process
Evidence codes: IBA biological aspect of ancestor; IEA electronic annotation

Genes annotated directly (3):
- DDB_G0278233 (hypothetical protein): involved in, IBA
- stip-1 (D111/G-patch domain-containing protein): involved in, IEA; IBA
- stip-2 (D111/G-patch domain-containing protein): involved in, IEA; IBA
